GO term: toll-like receptor 4 signaling pathway
Species: Xenopus tropicalis
Database: Gene Ontology annotations
Description: The series of molecular signals initiated by a ligand binding to toll-like receptor 4.
Identifier: GO:0034142
Synonyms: TLR4 signaling pathway; toll-like receptor 4 signalling pathway
Parent terms: is a cell surface toll-like receptor signaling pathway
Aspect: biological process
Evidence codes: IBA biological aspect of ancestor

Genes annotated directly: involved in, IBA (5):
- ecsit (ECSIT signalling integrator)
- tirap (toll-interleukin 1 receptor (TIR) domain containing adaptor protein)
- LOC116409470
- myd88 (myeloid differentiation primary response 88)
- LOC100491693 (uncharacterized LOC100491693)
